Organism: Mus musculus
Source: Mouse Genome Informatics, Mammalian Phenotype annotations of single-gene genotypes
Further genes annotated only to more specific terms: 1103

Genes whose perturbation gives this phenotype (3):
- Ap3b1 (adaptor-related protein complex 3, beta 1 subunit): Ap3b1<tm1Sms>/Ap3b1<tm1Sms> PMID:11058094
- Fgf23 (fibroblast growth factor 23): Fgf23<tm1Blan>/Fgf23<tm1Blan> PMID:15579309
- Vdr (vitamin D (1,25-dihydroxyvitamin D3) receptor): Vdr<tm1Mbd>/Vdr<tm1Mbd> PMID:15976027

Phenotype: abnormal mineral homeostasis
anomaly in the processes involved in the maintenance of an internal equilibrium of inorganic substances that have importance in body functions
Identifier: MP:0005636
Parent terms: is a abnormal homeostasis
Child terms with annotated genes: abnormal mineral level (1095); abnormal copper homeostasis (15); abnormal iron homeostasis (225); abnormal zinc homeostasis (14); abnormal manganese homeostasis (1)
